microRNA set: ANKRD44
Species: Homo sapiens
Database: miEAA, NPInter mature

microRNAs (2):
- hsa-miR-133a-3p
- hsa-miR-133b
